Organism: Homo sapiens
Source: DISEASES (Jensen lab), knowledge channel; confidence from 1 to 5

Genes annotated directly (2):
- SAA1 (serum amyloid A1): confidence 3, AmyCo
- SAA2 (serum amyloid A2): confidence 3, AmyCo

Genes annotated directly: confidence 5, MedlinePlus (19):
- IL10 (interleukin 10)
- NOD2 (nucleotide binding oligomerization domain containing 2)
- IRGM (immunity related GTPase M)
- IL12B (interleukin 12B)
- LRRK2 (leucine rich repeat kinase 2)
- HLA-DRB1 (major histocompatibility complex, class II, DR beta 1)
- TYK2 (tyrosine kinase 2)
- IL23R (interleukin 23 receptor)
- SLC22A4 (solute carrier family 22 member 4)
- ATG16L1 (autophagy related 16 like 1)
- JAK2 (Janus kinase 2)
- IL10RA (interleukin 10 receptor subunit alpha)
- ABCB1 (ATP binding cassette subfamily B member 1)
- SLC22A5 (solute carrier family 22 member 5)
- IL10RB (interleukin 10 receptor subunit beta)
- STAT3 (signal transducer and activator of transcription 3)
- PTPN2 (protein tyrosine phosphatase non-receptor type 2)
- IRF5 (interferon regulatory factor 5)
- MUC2 (mucin 2, oligomeric mucus/gel-forming)

Term: ICD10:K50
